Organism: Homo sapiens
Source: Comparative Toxicogenomics Database

Marker or mechanism genes (17):
- XPO5 (exportin 5): PMID 25701956
- MIR1273C (microRNA 1273c): PMID 25701956
- ARID1A (AT-rich interaction domain 1A): PMID 25701956
- MSH3 (mutS homolog 3): PMID 25701956
- MIR21 (microRNA 21): PMID 25701956
- ERCC1 (ERCC excision repair 1, endonuclease non-catalytic subunit): PMID 37400750
- MTHFR (methylenetetrahydrofolate reductase): PMID 17350979
- MIR155 (microRNA 155): PMID 25701956
- BRAF (B-Raf proto-oncogene, serine/threonine kinase): PMID 25701956, 37400750
- HDAC2 (histone deacetylase 2): PMID 25701956
- ACVR2A (activin A receptor type 2A): PMID 25701956
- MSH6 (mutS homolog 6): PMID 25701956
- SETD2 (SET domain containing 2, histone lysine methyltransferase): PMID 25701956
- TARBP2 (TARBP2 subunit of RISC loading complex): PMID 25701956
- TGFBR2 (transforming growth factor beta receptor 2): PMID 25701956, 7761852
- BAX (BCL2 associated X, apoptosis regulator): PMID 25701956
- XRCC1 (X-ray repair cross complementing 1): PMID 37400750

Disease: Microsatellite Instability
Identifier: MESH:D053842
